# Connecting Tubule Intercalated Cell - Kidney

Organism: Homo sapiens
Source: Enrichr library HuBMAP ASCTplusB augmented 2022
Set type: marker genes of a cell type
Resource: https://hubmapconsortium.github.io/ccf-asct-reporter/

Genes (103):
A1CF, ACSM2A, ACSM2B, ADH1B, AFM, AGXT2, ALB, ALDH1L1, ALDH8A1, ALDOB, ANGPTL3, ANKS4B, AP000322.53, AQP2, ASPA, ATP6V0D2, ATP6V1G3, AZGP1, BHMT, BSND, C16orf89, CA2, CALB1, CH507-396I9.3, CLCNKA,
CLCNKB, CLDN8, CLNK, CYP17A1, CYP2B6, CYP4A11, CYP4F3, CYP8B1, DEFB1, DIO1, DNASE1L3, ENPP6, F11, FABP1, FAM151A, FAM3B, FOXI1, FUT6, FXYD4, G6PC1, GBA3, GGT6, GLOD5, HEPACAM2, HNF4A,
HRG, IYD, KCNJ1, KCNJ10, KNG1, LRRC19, MCCD1, MIOX, MUC15, NAT8, NPY6RP, NR0B2, PAH, PCK1, PIGR, PIPOX, PLG, RERGL, RHBG, RHCG, RP11-231P20.2, RP11-690G19.4, SCNN1G, SLC12A3, SLC13A1,
SLC13A2, SLC22A11, SLC22A12, SLC22A2, SLC22A6, SLC22A7, SLC22A8, SLC26A4, SLC26A7, SLC28A1, SLC36A2, SLC47A2, SLC4A1, SLC4A9, SLC5A10, SLC5A12, SLC60A1, SLC6A19, SLC7A9, SLC8A1, STAP1, TMEM174, TMEM213, TMEM52B, TREH,
TRPM3, UMOD, UPB1
